# MP_PELVIC_KIDNEY

Organism: Mus musculus
Source: MSigDB 2026.2.Mm, Mammalian Phenotype Ontology

an ectopic kidney located outside the renal fossa and within the pelvic cavity; pelvic kidneys may also, on occasion, occur as fused midline horseshoe kidneys

Members (6):
Chtop, Cyp26a1, Foxd1, Nog, Pbx1, Sh3pxd2a

Exact source: MP:0011361
